Organism: Xenopus tropicalis
Source: Gene Ontology annotations
Aspect: biological process
Evidence codes: IBA biological aspect of ancestor

Genes annotated directly (2):
- pcyox1 (prenylcysteine oxidase 1): involved in, IBA
- pcyox1l (prenylcysteine oxidase 1 like): involved in, IBA

GO term: prenylated protein catabolic process
The chemical reactions and pathways resulting in the breakdown of prenylated proteins.
Identifier: GO:0030327
Synonyms: prenylated protein breakdown; prenylated protein catabolism; prenylated protein degradation
Parent terms: is a modification-dependent protein catabolic process
